C4orf3
Homo sapiens, miEAA, NPInter mature

microRNAs (2):
hsa-miR-146b-3p, hsa-miR-874-3p
